Organism: Rattus norvegicus
Source: Gene Ontology annotations
Aspect: biological process
Evidence codes: IDA direct assay; IMP mutant phenotype; ISO sequence orthology

Genes annotated directly (12):
- Lepr (leptin receptor): involved in, IMP PMID:16982424
- Npy2r (neuropeptide Y receptor Y2): involved in, ISO
- Pyy (peptide YY): involved in, IDA PMID:12167864; ISO
- Nmu (neuromedin U): involved in, IDA PMID:10894543; IDA PMID:11027493; IDA PMID:11027662; IDA PMID:12239092; 2 more
- Cck (cholecystokinin): involved in, IDA PMID:6185005
- Crh (corticotropin releasing hormone): involved in, IDA PMID:10997635
- Cartpt (CART prepropeptide): involved in, IMP PMID:32049029
- Napepld (N-acyl phosphatidylethanolamine phospholipase D): involved in, IMP PMID:18434444
- Fto (FTO, alpha-ketoglutarate dependent dioxygenase): involved in, IMP PMID:20098739
- Ttc21b (tetratricopeptide repeat domain 21B): acts upstream of or within, ISO
- Npsr1 (neuropeptide S receptor 1): involved in, IMP PMID:19821837
- Rspo1 (R-spondin 1): involved in, IMP PMID:30649980

GO term: negative regulation of eating behavior
Any process that stops, prevents or reduces the frequency, rate or extent of eating behavior.
Identifier: GO:1903999
Synonyms: down regulation of eating behavior; down regulation of eating behaviour; down-regulation of eating behavior; down-regulation of eating behaviour; downregulation of eating behavior; downregulation of eating behaviour
Parent terms: is a regulation of eating behavior; is a negative regulation of feeding behavior
Regulates: negatively regulates eating behavior
